zeta DNA polymerase complex
Caenorhabditis elegans, Gene Ontology annotations

A heterodimeric DNA polymerase complex that catalyzes error-prone DNA synthesis in contexts such as translesion synthesis and double-stranded break repair. First characterized in Saccharomyces, in which the subunits are Rev3p and Rev7p; a third protein, Rev1p, is often associated with the polymerase dimer.

Identifier: GO:0016035
Parent terms: is a DNA polymerase complex
Aspect: cellular component
Evidence codes: IBA biological aspect of ancestor; IEA electronic annotation

Genes annotated directly (1):
- rev-3 (DNA polymerase): part of, IEA; IBA
